Transcription factor: ZNF560 (zinc finger protein 560)
Species: Homo sapiens
Database: ChEA3 tissue library, skin
Content: genes co-expressed with the factor in samples of this tissue

Co-expressed genes (300):
RNF11P2, MRPS11P1, OTOS, IMPDH1P6, RP1-136J15.1, RP11-569D9.5, RP1-102G20.4, RP11-144O23.8, ATP5MC1P4, AL133244.1, ELOCP21, EIF4BP5, HSPE1P21, ASIC2, AC024067.1, HNRNPA1P15, RP5-966M1.7, CTD-2647E9.1, AKR1C7P, CTD-3018O17.6, RP11-323I15.3, OR2A15P, RP5-925F19.1, RP11-54J7.2, SLX9P3,
GOLGA8K, HNRNPA1P72, TSEN2P1, RP11-322E11.1, RPS23P10, RP11-322L17.1, KRT18P62, RP11-172C16.4, JKAMPP1, NUTF2P8, RP11-526D8.11, RP11-341B24.3, TOMM20P1, RP11-173A8.2, RP3-369A17.6, RP11-467L19.8, NXPE1, TACC1P1, AC092580.1, CDK5P1, CTD-2285G11.1, CTD-3233P19.8, HIGD1AP14, RP11-288G3.4, RNASEH1P2,
SS18L2P1, ABC13-47488600E17.1, RP11-302K17.3, PMCH, FANCD2P2, RP13-228J13.8, TPMTP4, AC007679.1, RPL36AP29, RP11-131O15.2, NDUFB4P10, PPP1R11P1, PKMP3, CLNS1AP1, AC008155.1, CDC20P1, RP13-977J11.5, GOLGA6L7, ABITRAMP1, RP1-261G23.4, ESPNL, TMEM150A, ZNF542P, RP11-589F5.4, AC114973.1,
RP11-390K5.1, RP11-361A23.3, RP11-77I22.4, ZNF883, RBM48P1, BTF3P4, PPIAP13, LRRC77P, ACTN3, KIF4B, MINDY4, TTI2, OR52Y1P, OR9Q1, RP11-419N10.5, RP11-552J9.6, BCRP3, TUBA5P, NDUFA5P1, DYNLL1P4, MRPL48P1, ISM2, FEN1P1, BCRP2, OR1P1,
RNASEH1P1, MRPS16P2, RP11-3K16.1, CTB-60E11.11, MUC13, TPMTP2, CTC-260E6.7, GPR139, RTP1, NXPE2P1, MUC12, RP11-472G23.3, CEACAM20, KRT125P, SBK3, MAGEB6, REG1A, ZNF847P, RP11-1315F8.2, IGHVIV-44-1, CH507-9B2.2, RP1-202I21.3, RP11-432M8.21, CH507-254M2.6, LL22NC03-23C6.15,
DUX4L52, FGF21, AC006335.6, RPS29P26, SIGLEC28P, HLA-DPA3, RP11-399L7.3, RP11-598O8.1, OR5G1P, RP11-146P2.1, MTCO1P52, MARK2P14, RP11-393N21.1, TSPY11P, RP11-1379J22.7, FKBP4P8, RP11-131M6.3, SLC25A20P1, RP11-627K11.5, OR4A13P, RP11-8L8.1, ARAFP1, RP5-1014O16.9, TRPC7, TSPY1,
RP5-1014O16.1, MTCO2P32, CLUHP1, ABHD17AP8, RP11-688D15.2, RBMY2XP, RP4-630C24.1, RP11-529A4.12, FEM1AP4, RP11-775E10.1, RPS12P10, CTA-369K23.1, RP11-432M8.4, AC016696.1, CTD-2358C21.2, RP11-88L20.1, UBQLN1P1, COX6B1P2, WFDC9, TSPY13P, CICP8, IGHD3-16, KLF2P3, PROP1, GP9,
TNP2, RP11-81A1.8, RPH3A, FOXI2, VENTXP7, RP11-232A1.2, ENPP7P9, IGHV1OR16-1, CTC-369M3.1, HBBP1, RP11-438O11.1, PTBP1P, AC005626.3, CELA1, SPAG11A, RP11-632K21.6, OR10D5P, HNRNPA1P41, OR2T7, MTCO1P30, RP11-747H12.1, RP1-298M8.1, OR8I1P, OPN1LW, AP005242.1,
REG3A, C7orf33, CDC14C, SAGE4P, LL22NC03-84E4.13, RP1-13D10.2, RP11-386M24.5, RP5-1025A1.2, PRR23D2, CAPNS1P1, ASB10, OR2A12, RP11-294C11.7, IL31, IGKV2-23, MEP1AP4, CACNG2, CD177P1, RP11-812E19.12, SGF29, USP17L11, ATP5F1AP4, SLC29A4P2, AC079325.6, AC026369.1,
TRPC6P1, ATP6V1G1P2, RPL6P5, RP11-548K12.5, RP11-203M5.6, RP11-597A11.3, PABPC1P8, PPP1R10P1, PGBD4P1, AF146191.8, OR5J1P, PRR23D1, IGKV2D-14, IRF5P1, OR13A1, OR5T2, NANOS2, CICP17, USP17L10, RP11-795H16.2, SIGLECL1, WASF1P1, MRPS31P1, AC017028.1, NPAP1P7,
OR2M5, YBX1P5, GRPEL2P3, CHIA, MUC2, OR5B2, IGHV3-76, CICP24, RP11-321E2.6, SRMP1, CTC-422A18.1, RP11-432M8.5, RP11-670N15.2, VN1R32P, MC3R, ITIH1, CTC-448F2.6, RP11-97I14.1, TBATA, OR6Y1, CDY2B, CDY7P, SAR1AP4, AP000889.1, RP11-147B8.4,
RP11-441G8.1, OR10C1, GLDCP1, TSPY8, AC136616.3, LCNL1, OR7E93P, RBMY1A1, DRD3, CRIPTOP5, MOXD2P, KRT18P16, NBPF21P, MMP26, RP3-406A7.1, CEACAMP5, EEF1A1P3, RP11-361M10.3, RP11-504E21.1, SIX6, TTTY25P, RP3-369A17.2, RP11-14I2.2, IMMP1LP3, CACNG3
